cephalothin
Homo sapiens, DSigDB

Evidence: PubChem bioassay activity

Targets (9):
- POLI (DNA polymerase iota): Potency 15.003 uM; Potency 31.6228 uM
- CTDSP1 (CTD small phosphatase 1): IC50 2.786 uM
- WRN (WRN RecQ like helicase): Potency 50.1187 uM
- POLK (DNA polymerase kappa): Potency 50.1187 uM
- DNMT1 (DNA methyltransferase 1): IC50 7.28 uM
- POLH (DNA polymerase eta): Potency 5.3582 uM; Potency 7.0795 uM
- ESR1 (estrogen receptor 1): Potency 1.3333 uM; Potency 8.4852 uM; Ratio Potency (uM) 8.8085 uM
- PAFAH2 (platelet activating factor acetylhydrolase 2)
- HSPB1 (heat shock protein family B (small) member 1): Ratio Potency (uM) 33.4889 uM
